# Impaired distal proprioception

Organism: Homo sapiens
Source: Human Phenotype Ontology gene annotations

A loss or impairment of the sensation of the relative position of parts of the body and joint position occurring at distal joints.

Genes with this phenotype in their diseases (20):
- ARHGAP19 (Rho GTPase activating protein 19): Charcot-Marie-Tooth disease type 2KK (OMIM:621466, 2/2)
- BSCL2 (BSCL2 lipid droplet biogenesis associated, seipin): hereditary spastic paraplegia 17 (OMIM:270685, 1/1)
- COX18 (cytochrome c oxidase assembly factor COX18): Charcot-Marie-tooth disease axonal type 2MM (OMIM:621488, 1/1)
- CYP7B1 (cytochrome P450 family 7 subfamily B member 1): hereditary spastic paraplegia 5A (OMIM:270800)
- DARS2 (aspartyl-tRNA synthetase 2, mitochondrial): Leukoencephalopathy with brain stem and spinal cord involvement-high lactate syndrome (ORPHA:137898, occasional)
- GDAP1 (ganglioside induced differentiation associated protein 1): Autosomal recessive Charcot-Marie-Tooth disease with hoarseness (ORPHA:101097, frequent); Charcot-Marie-Tooth disease type 4A (ORPHA:99948, frequent)
- KIF1A (kinesin family member 1A): neuropathy, hereditary sensory, type 2C (OMIM:614213, 6/8)
- MORC2 (MORC family CW-type zinc finger 2): Charcot-Marie-Tooth disease axonal type 2Z (OMIM:616688, 1/4)
- MPV17 (mitochondrial inner membrane protein MPV17): mitochondrial DNA depletion syndrome 6 (hepatocerebral type) (OMIM:256810, 6/6)
- MTTP (microsomal triglyceride transfer protein): Abetalipoproteinemia (ORPHA:14, occasional)
- NDRG1 (N-myc downstream regulated 1): Charcot-Marie-Tooth disease type 4D (OMIM:601455, 1/1)
- PDYN (prodynorphin): spinocerebellar ataxia type 23 (OMIM:610245, 3/5)
- POLG (DNA polymerase gamma, catalytic subunit): progressive external ophthalmoplegia with mitochondrial DNA deletions, autosomal recessive 1 (OMIM:258450); Sensory ataxic neuropathy-dysarthria-ophthalmoparesis syndrome (ORPHA:70595, frequent); progressive external ophthalmoplegia with mitochondrial DNA deletions, autosomal dominant 1 (OMIM:157640); 1 more
- POLR3A (RNA polymerase III subunit A): Tremor-ataxia-central hypomyelination syndrome (ORPHA:447896, occasional)
- POLR3B (RNA polymerase III subunit B): Charcot-Marie-Tooth disease, demyelinating, IIA 1I (OMIM:619742, 1/2)
- RNF170 (ring finger protein 170): autosomal dominant sensory ataxia 1 (OMIM:608984, 1/2)
- SPTLC1 (serine palmitoyltransferase long chain base subunit 1): neuropathy, hereditary sensory and autonomic, type 1A (OMIM:162400, 1/1)
- TDP1 (tyrosyl-DNA phosphodiesterase 1): Spinocerebellar ataxia with axonal neuropathy type 1 (ORPHA:94124, frequent); spinocerebellar ataxia, autosomal recessive, with axonal neuropathy 1 (OMIM:607250, 3/3)
- TWNK (twinkle mtDNA helicase): Sensory ataxic neuropathy-dysarthria-ophthalmoparesis syndrome (ORPHA:70595, frequent); sensory ataxic neuropathy, dysarthria, and ophthalmoparesis (OMIM:607459)
- XRCC1 (X-ray repair cross complementing 1): spinocerebellar ataxia, autosomal recessive 26 (OMIM:617633, 1/1)

Identifier: HP:0006858
Synonyms: Distal sensory loss of proprioception
Parent terms: is a Distal sensory impairment; is a Impaired proprioception
